Gene set: TG(18:1(11Z)/22:0/20:2n6)
Species: Homo sapiens
Database: Harmonizome dataset HMDB Metabolites of Enzymes
Link: http://www.hmdb.ca/metabolites/HMDB49185
Set type: metabolite
Association: protein-metabolite associations by manual literature curation
Measurement: association by literature curation

Genes (34):
- CPT1A (carnitine palmitoyltransferase 1A)
- LIPG (lipase G, endothelial type)
- APOA1 (apolipoprotein A1)
- MOGAT1 (monoacylglycerol O-acyltransferase 1)
- DGAT1 (diacylglycerol O-acyltransferase 1)
- CPT2 (carnitine palmitoyltransferase 2)
- MOGAT2 (monoacylglycerol O-acyltransferase 2)
- APOC3 (apolipoprotein C3)
- LPL (lipoprotein lipase)
- CPT1B (carnitine palmitoyltransferase 1B)
- APOA4 (apolipoprotein A4)
- DGAT2 (diacylglycerol O-acyltransferase 2)
- PNLIP (pancreatic lipase)
- LIPC (lipase C, hepatic type)
- LIPA (lipase A, lysosomal acid type)
- MTTP (microsomal triglyceride transfer protein)
- PNPLA4 (patatin like domain 4, phospholipase and triacylglycerol lipase)
- MGLL (monoglyceride lipase)
- LIPF (lipase F, gastric type)
- PNPLA3 (patatin like domain 3, 1-acylglycerol-3-phosphate O-acyltransferase)
- PNLIPRP1 (pancreatic lipase related protein 1)
- MOGAT3 (monoacylglycerol O-acyltransferase 3)
- PNLIPRP2 (pancreatic lipase related protein 2 (gene/pseudogene))
- CETP (cholesteryl ester transfer protein)
- SLC27A1 (solute carrier family 27 member 1)
- LIPE (lipase E, hormone sensitive type)
- PLB1 (phospholipase B1)
- APOB (apolipoprotein B)
- CES1 (carboxylesterase 1)
- CD36 (CD36 molecule (CD36 blood group))
- P4HB (prolyl 4-hydroxylase subunit beta)
- CEL (carboxyl ester lipase)
- APOE (apolipoprotein E)
- APOA5 (apolipoprotein A5)
